Gene set: Chapare mammarenavirus nucleocapsid protein
Species: Homo sapiens
Database: Enrichr library Virus-Host PPI P-HIPSTer 2020
Set type: human proteins that interact, or are predicted to interact, with a virus or viral protein
Resource: http://phipster.org/

Genes (14):
- YWHAB (tyrosine 3-monooxygenase/tryptophan 5-monooxygenase activation protein beta)
- YWHAQ (tyrosine 3-monooxygenase/tryptophan 5-monooxygenase activation protein theta)
- FN1 (fibronectin 1)
- STAT1 (signal transducer and activator of transcription 1)
- STAT3 (signal transducer and activator of transcription 3)
- ATM (ATM serine/threonine kinase)
- YWHAE (tyrosine 3-monooxygenase/tryptophan 5-monooxygenase activation protein epsilon)
- SRC (SRC proto-oncogene, non-receptor tyrosine kinase)
- CTNNB1 (catenin beta 1)
- GRB2 (growth factor receptor bound protein 2)
- YWHAZ (tyrosine 3-monooxygenase/tryptophan 5-monooxygenase activation protein zeta)
- YWHAG (tyrosine 3-monooxygenase/tryptophan 5-monooxygenase activation protein gamma)
- SFN (stratifin)
- YWHAH (tyrosine 3-monooxygenase/tryptophan 5-monooxygenase activation protein eta)
